Disease: metabolic dysfunction and alcohol associated liver disease
Species: Mus musculus
Database: Rat Genome Database disease ontology annotations
Description: A steatotic liver disease characterized by at least one of five specified cardiometabolic risk factors and elevated alcohol consumption. This disease is distinguished from MASLD by increased alcohol consumption and from ALD by the evidence of one or more of the specified cardiometabolic risk factors. The five cardiometabolic risk factors are: (1) higher than normal body mass index or waist circumference; (2) higher than normal serum glucose or glycated hemoglobin level, or type 2 diabetes; (3) higher than normal blood pressure or hypertensive treatment; (4) higher than normal plasma triglycerides or lipid lowering treatment; and (5) lower than normal plasma high-density lipoprotein cholesterol.
Identifier: DOID:0070508
Synonyms: Alcoholic Fatty Liver; alcoholic steatohepatitis; metabolic dysfunction and alcohol related liver disease; MetALD
Parent terms: is a alcohol-associated liver disease; is a steatotic liver disease
Evidence codes: IEP expression pattern; IMP mutant phenotype; ISO sequence orthology

Genes annotated directly (57):
- Adipoq (adiponectin, C1Q and collagen domain containing): ISO PMID:16115302
- Adipor2 (adiponectin receptor 2): treatment, IEP PMID:18755807; IEP PMID:22013387; IEP PMID:27220557; 1 more
- Adra2a (adrenergic receptor, alpha 2a): ISO PMID:30009772
- Akt1 (Akt serine/threonine kinase 1): treatment, IEP PMID:28987868
- Aldh2 (aldehyde dehydrogenase 2, mitochondrial): ISO PMID:17058263 | susceptibility, ISO PMID:29063269 | treatment, IEP PMID:29156373
- Ar (androgen receptor): severity, ISO PMID:11447013
- Arrb2 (arrestin, beta 2): ISO PMID:33871024 | ameliorates, IMP PMID:33871024
- Atg7 (autophagy related 7): ameliorates, IMP PMID:34303881 | exacerbates, IMP PMID:31235522
- Bhmt (betaine-homocysteine methyltransferase): ISO PMID:23083309
- Birc3 (baculoviral IAP repeat-containing 3): ISO PMID:29307797
- C1qc (complement component 1, q subcomponent, C chain): ISO from CTD PMID:35789393
- C3 (complement component 3): ameliorates, IMP PMID:17321001 | severity, ISO PMID:36653797
- Ca3 (carbonic anhydrase 3): ISO PMID:23083309
- Ccl2 (C-C motif chemokine ligand 2): treatment, IEP PMID:25557254; IEP PMID:30611703
- Ccr2 (C-C motif chemokine receptor 2): treatment, IEP PMID:25557254
- Ccr5 (C-C motif chemokine receptor 5): disease progression, IMP PMID:27859576
- Cd14 (CD14 antigen): treatment, ISO PMID:23277536
- Cd36 (CD36 molecule): IMP PMID:24280415
- Cd68 (CD68 antigen): treatment, ISO PMID:23277536; ISO PMID:29399060
- Cpt1a (carnitine palmitoyltransferase 1a, liver): treatment, ISO PMID:24814604
- Crp (C-reactive protein, pentraxin-related): ISO PMID:21806828
- Ctsb (cathepsin B): ISO PMID:17850215
- Cxcl1 (C-X-C motif chemokine ligand 1): ameliorates, IEP PMID:33710653
- Cyp2e1 (cytochrome P450, family 2, subfamily e, polypeptide 1): IEP PMID:25583360; IMP PMID:24064383; ISO from CTD PMID:26428356
- Dnmt1 (DNA methyltransferase 1): IMP PMID:22905112
- Fkbp5 (FK506 binding protein 5): ISO PMID:33710653 | ameliorates, IMP PMID:33710653
- Foxo1 (forkhead box O1): ISO PMID:30009772
- Hamp (hepcidin antimicrobial peptide): ISO PMID:19253830
- Hmgcr (3-hydroxy-3-methylglutaryl-Coenzyme A reductase): treatment, ISO PMID:24814604
- Klf5 (Kruppel-like transcription factor 5): severity, ISO PMID:36653797
- Lbp (lipopolysaccharide binding protein): treatment, ISO PMID:23277536
- Ldlr (low density lipoprotein receptor): IEP PMID:20028367
- Mir155 (microRNA 155): IMP PMID:26867493
- Nlrc5 (NLR family, CARD domain containing 5): ISO from CTD PMID:36708882
- Nr1h3 (nuclear receptor subfamily 1, group H, member 3): severity, ISO PMID:36653797 | treatment, ISO PMID:26256083
- Ocln (occludin): treatment, ISO PMID:31116255
- Pemt (phosphatidylethanolamine N-methyltransferase): ISO PMID:17156888
- Ppara (peroxisome proliferator activated receptor alpha): ISO from CTD PMID:18703563
- Ppargc1a (peroxisome proliferative activated receptor, gamma, coactivator 1 alpha): treatment, ISO PMID:24814604
- Ppargc1b (peroxisome proliferative activated receptor, gamma, coactivator 1 beta): treatment, ISO PMID:24814604
- Rela (Rela proto-oncogene, NFKB subunit): treatment, ISO PMID:29399060; ISO PMID:31116255
- Ren1 (renin 1 structural): severity, ISO PMID:36653797
- Scarb1 (scavenger receptor class B, member 1): treatment, ISO PMID:24814604
- Serpine1 (serine (or cysteine) peptidase inhibitor, clade E, member 1): ISO PMID:25561792
- Serpinf1 (serine (or cysteine) peptidase inhibitor, clade F, member 1): ISO PMID:18996124
- Sod1 (superoxide dismutase 1, soluble): ISO from CTD PMID:19951287
- Sod2 (superoxide dismutase 2, mitochondrial): ISO PMID:11477087
- Srebf1 (sterol regulatory element binding transcription factor 1): treatment, ISO PMID:24814604
- Srebf2 (sterol regulatory element binding factor 2): treatment, ISO PMID:24814604
- Stat4 (signal transducer and activator of transcription 4): ISO PMID:18296740
- Tead1 (TEA domain family member 1): ameliorates, IEP PMID:33710653
- Tgfb1 (transforming growth factor, beta 1): treatment, ISO PMID:29399060
- Tjp1 (tight junction protein 1): treatment, ISO PMID:23277536
- Tlr2 (toll-like receptor 2): treatment, ISO PMID:23277536
- Tlr4 (toll-like receptor 4): severity, IMP PMID:21463341; IMP PMID:29884546 | treatment, ISO PMID:23277536
- Tnf (tumor necrosis factor): susceptibility, ISO PMID:9214463 | treatment, ISO PMID:20143470; ISO PMID:29399060
- Ubd (ubiquitin D): ISO PMID:30009772
